DSG3 (Homo sapiens): relations recorded in MSigDB transcription factor motif sets

DSG3 has its expression controlled by GFI1; HNF1A; LEF1; MAZ; PAX4; TFCP2; ZEB1.